Organism: Mus musculus
Source: Gene Ontology annotations
Aspect: biological process
Evidence codes: IEA electronic annotation; IGI genetic interaction; IMP mutant phenotype; ISO sequence orthology

Genes annotated directly (9):
- Wnt11 (WNT family member 11): involved in, IGI with Wnt5a PMID:22569553
- Dand5 (DAN domain family member 5, BMP antagonist): involved in, IMP PMID:15466485
- Nphp3 (nephronophthisis 3 (adolescent)): involved in, IEA; ISO
- Mdm2 (MDM2 proto-oncogene): acts upstream of or within, IGI with Mdm4 PMID:22821713 | involved in, IEA
- Tbx5 (T-box 5): acts upstream of or within, IMP (results in development of heart) PMID:19084512
- Mdm4 (MDM4 regulator of p53): acts upstream of or within, IGI with Mdm2 PMID:22821713 | involved in, IEA
- Wnt5a (WNT family member 5A): involved in, IGI with Wnt11 PMID:22569553
- Gja5 (gap junction protein, alpha 5): involved in, IEA; ISO
- Ank2 (ankyrin 2, brain): involved in, ISO

Further genes annotated to more specific terms (15):
Bmpr2, Tgfb2, Smo, Cfc1, Tbx20, Sox4, Gata4, Nkx2-5, Hey2, Zfpm1, Notch2, Nsd2, Acvr1, Isl1, Ccn1

GO term: atrial septum development
The progression of the atrial septum over time, from its initial formation to the mature structure.
Identifier: GO:0003283
Parent terms: is a cardiac septum development; part of cardiac atrium development
Child terms with annotated genes: septum primum development (6); septum secundum development (3); atrial septum morphogenesis (17)
